decreased Schwann cell number
Mus musculus, Mouse Genome Informatics, Mammalian Phenotype annotations of single-gene genotypes

fewer than normal number of cells that sheath the axons of the peripheral nervous system

Identifier: MP:0001107
Synonyms: reduced Schwann cell number
Parent terms: is a abnormal Schwann cell morphology
Child terms with annotated genes: absent Schwann cells (3)

Genes whose perturbation gives this phenotype (8):
- Erbb3 (erb-b2 receptor tyrosine kinase 3): Erbb3<tm1Gne>/Erbb3<tm1Gne> PMID:9362461
- Lama4 (laminin, alpha 4): Lama4<tm1Ktry>/Lama4<tm1Ktry> PMID:15699217
- Lpar1 (lysophosphatidic acid receptor 1): Lpar1<tm1Jch>/Lpar1<tm1Jch> PMID:11087877
- Ngfr (nerve growth factor receptor (TNFR superfamily, member 16)): Ngfr<tm1Gdc>/Ngfr<tm1Gdc> PMID:11559852
- Nrg1 (neuregulin 1): Nrg1<tm2Cbm>/Nrg1<tm2Cbm> PMID:9342050; Nrg1<tm1Lwr>/Nrg1<tm1Lwr> PMID:10707974
- Pex10 (peroxisomal biogenesis factor 10): Pex10<m1Nisw>/Pex10<m1Nisw> PMID:25176044
- Serpine2 (serine (or cysteine) peptidase inhibitor, clade E, member 2): Serpine2<tm1Dmn>/Serpine2<tm1Dmn> PMID:17409231
- Sox10 (SRY (sex determining region Y)-box 10): Sox10<tm8.1Weg>/Sox10<tm8.1Weg> PMID:29361054

Further genes annotated to more specific terms (1):
Large1
